Organism: Homo sapiens
Source: Enrichr library PFOCR Pathways 2023
Set type: genes read from a pathway figure of a published paper
Resource: https://pfocr.wikipathways.org/

Genes (19):
AKR1C18, AKR1C3, HPGD, HPGDS, PGD, PTGDR, PTGER1, PTGER2, PTGER3, PTGER4, PTGES, PTGES2, PTGES3, PTGFR, PTGIR, PTGIS, PTGS1, PTGS2, TBXAS1

Gene list: PMC7201075 F1
Study: PMC7201075
